mammary gland development (GO:0030879)
Mus musculus, miEAA, GO Annotations indirect mature

microRNAs (124):
mmu-let-7a-5p, mmu-let-7b-5p, mmu-miR-106b-5p, mmu-miR-10a-3p, mmu-miR-10a-5p, mmu-miR-1188-5p, mmu-miR-1195, mmu-miR-1199-5p, mmu-miR-124-3p, mmu-miR-124-5p, mmu-miR-1264-3p, mmu-miR-126a-3p, mmu-miR-129-1-3p, mmu-miR-129-2-3p, mmu-miR-130b-3p, mmu-miR-133a-3p, mmu-miR-134-5p, mmu-miR-135a-2-3p, mmu-miR-137-3p, mmu-miR-139-5p, mmu-miR-145a-5p, mmu-miR-150-5p, mmu-miR-153-3p, mmu-miR-15a-5p, mmu-miR-16-5p,
mmu-miR-17-5p, mmu-miR-181a-5p, mmu-miR-181b-5p, mmu-miR-18a-5p, mmu-miR-190a-5p, mmu-miR-1941-5p, mmu-miR-19b-3p, mmu-miR-1a-3p, mmu-miR-1b-5p, mmu-miR-202-3p, mmu-miR-202-5p, mmu-miR-203-3p, mmu-miR-20a-5p, mmu-miR-223-3p, mmu-miR-24-3p, mmu-miR-26a-5p, mmu-miR-26b-5p, mmu-miR-27a-3p, mmu-miR-27a-5p, mmu-miR-296-3p, mmu-miR-297a-5p, mmu-miR-297b-3p, mmu-miR-298-5p, mmu-miR-29a-3p, mmu-miR-29b-2-5p,
mmu-miR-29b-3p, mmu-miR-301b-3p, mmu-miR-3060-3p, mmu-miR-3064-5p, mmu-miR-3065-5p, mmu-miR-3071-5p, mmu-miR-3085-3p, mmu-miR-3087-3p, mmu-miR-3089-5p, mmu-miR-3090-5p, mmu-miR-3093-5p, mmu-miR-30a-5p, mmu-miR-30b-5p, mmu-miR-30c-5p, mmu-miR-30d-5p, mmu-miR-30e-5p, mmu-miR-324-3p, mmu-miR-329-3p, mmu-miR-338-5p, mmu-miR-340-5p, mmu-miR-343, mmu-miR-344-3p, mmu-miR-344c-3p, mmu-miR-344f-5p, mmu-miR-346-3p,
mmu-miR-3473c, mmu-miR-362-3p, mmu-miR-362-5p, mmu-miR-363-3p, mmu-miR-380-3p, mmu-miR-384-3p, mmu-miR-384-5p, mmu-miR-3963, mmu-miR-3971, mmu-miR-425-5p, mmu-miR-449a-5p, mmu-miR-466a-3p, mmu-miR-466b-3p, mmu-miR-466c-3p, mmu-miR-466d-3p, mmu-miR-466d-5p, mmu-miR-466e-3p, mmu-miR-466f-3p, mmu-miR-466i-3p, mmu-miR-466i-5p, mmu-miR-466k, mmu-miR-466l-5p, mmu-miR-466m-3p, mmu-miR-466n-3p, mmu-miR-466o-3p,
mmu-miR-466p-3p, mmu-miR-466q, mmu-miR-467f, mmu-miR-467g, mmu-miR-494-3p, mmu-miR-500-3p, mmu-miR-501-3p, mmu-miR-503-5p, mmu-miR-5110, mmu-miR-541-5p, mmu-miR-654-3p, mmu-miR-664-3p, mmu-miR-669m-3p, mmu-miR-687, mmu-miR-712-5p, mmu-miR-758-3p, mmu-miR-7a-5p, mmu-miR-7b-5p, mmu-miR-802-5p, mmu-miR-878-5p, mmu-miR-883a-3p, mmu-miR-883b-3p, mmu-miR-9-5p, mmu-miR-92a-3p
